Organism: Homo sapiens
Source: DSigDB
Evidence: text mining of abstracts

Genes named with it (19):
- BCL2 (BCL2 apoptosis regulator): PMID 22453521, 21945202, 20467894, 23732220, 24324809, 23943506
- ABCA1 (ATP binding cassette subfamily A member 1): PMID 22965302, 22074828, 24118820, 24118820, 24859791, 24324809
- IL6 (interleukin 6): PMID 21736771, 22213297, 22213297, 22809898, 23750815, 23750815
- INS (insulin): PMID 24250392, 22410395, 22343014, 23411259, 22809898, 21964158
- ISYNA1 (inositol-3-phosphate synthase 1): PMID 19716383, 24828744, 24728904, 22871521, 22634580, 21640201
- SLCO2B1 (solute carrier organic anion transporter family member 2B1): PMID 21520088, 20686826, 21206133, 23132664, 21039758, 23794501
- GPX1 (glutathione peroxidase 1): PMID 20524817, 24375949, 21345335, 22972417, 20950607
- TAOK1 (TAO kinase 1): PMID 21500970, 22965302, 21640201, 22766066, 24637089
- MPO (myeloperoxidase): PMID 22985397, 22575871, 24683411, 21640201, 21640201, 24637089
- BBS9 (Bardet-Biedl syndrome 9): PMID 22242425, 25090692, 20862961, 21328696, 21672094, 24478040
- CDT1 (chromatin licensing and DNA replication factor 1): PMID 25067902, 25067902, 21682192, 22420660, 22420660, 21699081
- POLD4 (DNA polymerase delta 4, accessory subunit): PMID 22074828, 24859791, 23732220, 23750815, 24768712
- HLP (hyperkeratosis lenticularis perstans): PMID 23188647, 21682192, 22705772, 22676443, 21500482, 21500482
- CEACAM1 (CEA cell adhesion molecule 1): PMID 23553541, 19824055, 21764032, 21820093, 23596885, 24317428
- SLCO1A2 (solute carrier organic anion transporter family member 1A2): PMID 23878024, 20686826, 20686826, 19779132, 21206133, 21206133
- EPHB2 (EPH receptor B2): PMID 21835177, 22524801, 22766066, 24324809, 23750815
- SLC7A1 (solute carrier family 7 member 1): PMID 24250392, 20101387, 23926504, 20673063, 21181230, 24375949
- CASP3 (caspase 3): PMID 22453521, 21945202, 20467894, 20691757, 23732220, 24324809
- TNF (tumor necrosis factor): PMID 21372385, 21480758, 21500970, 21506932, 22213297, 23750815

Compound: naringin
